SEMA4D (Homo sapiens): relations recorded in curated interaction databases

SEMA4D interacts with BTNL2 (BioGRID) [PMID 33961781]; C1orf54 (BioGRID) [PMID 33961781]; CD72 (BioGRID/HPRD) [PMID 11114375, 12882840]; CLEC12B (BioGRID) [PMID 33961781]; CRK (IntAct/BioGRID) [PMID 25814554]; CST9L (BioGRID) [PMID 33961781]; CUL9 (BioGRID) [PMID 31343991]; DNAJC25 (BioGRID) [PMID 33961781]; DSCAM (IntAct) [PMID 35914814]; ELAVL1 (BioGRID) [PMID 19322201]; FBXO2 (BioGRID) [PMID 33961781]; FBXW8 (BioGRID) [PMID 31343991]; HNRNPD (HPRD) [PMID 12674497]; HNRNPL (BioGRID) [PMID 28611215]; KLRC1 (BioGRID) [PMID 33961781]; KRAS (IntAct/BioGRID) [PMID 30194290, 34079125]; LCN6 (BioGRID) [PMID 33961781]; LGALS1 (BioGRID) [PMID 33961781]; LINC00839 (BioGRID) [PMID 30631154]; MKRN2 (BioGRID) [PMID 32460013]; NRAS (IntAct/BioGRID) [PMID 30194290]; PLXNB1 (IntAct/DIP/BioGRID/HPRD) [PMID 11937491, 20877282]; PTPRC (IntAct/BioGRID/HPRD) [PMID 8955171, 10648410, 11254687]; SCGB1D1 (IntAct/BioGRID) [PMID 28514442, 33961781]; SCGB2A2 (IntAct/BioGRID) [PMID 28514442].
SEMA4D interacts with SDF2L1 (BioGRID) [PMID 33961781]; ST8SIA4 (IntAct/BioGRID) [PMID 28514442, 33961781]; TMEM106A (BioGRID) [PMID 33961781]; VCAM1 (IntAct/BioGRID) [PMID 28514442, 33961781].
SEMA4D is in a complex with PLXNB1 (CORUM) [PMID 10520995].